Organism: Homo sapiens
Source: Harmonizome
curated annotations of genes with biological processes

somatic stem cell division: POFUT3, TGFB2, ZFP36L2
  The self-renewing division of a somatic stem cell, a stem cell that can give rise to cell types of the body other than those of the germ-line. (Gene Ontology, GO_0048103)
putrescine biosynthetic process: AZIN1, AZIN2, ODC1, PAOX
  The chemical reactions and pathways resulting in the formation of putrescine, 1,4-diaminobutane; putrescine can be synthesized from arginine or ornithine and is the metabolic precursor of spermidine and spermine. (Gene Ontology, GO_0009446)
memory T cell proliferation: DOCK8
  The expansion of a memory T cell population by cell division. (Gene Ontology, GO_0061485)
response to arsenite(3-): SLC38A2
sodium-dependent organic cation transport: SLC22A5
  The directed, sodium-dependent, movement of organic cations into, out of or within a cell, or between cells, by means of some agent such as a transporter or pore. (Gene Ontology, GO_0070715)
negative regulation of superoxide anion generation: AATF
  Any process that stops, prevents, or reduces the frequency, rate or extent of enzymatic generation of superoxide by a cell. (Gene Ontology, GO_0032929)
choline catabolic process: ALDH7A1, CHDH, DMGDH, SLC44A1
  The chemical reactions and pathways resulting in the breakdown of choline (2-hydroxyethyltrimethylammonium), an amino alcohol that occurs widely in living organisms as a constituent of certain types of phospholipids and in the neurotransmitter acetylcholine. (Gene Ontology, GO_0042426)
antibody-dependent cellular cytotoxicity: FCGR1A, FCGR3A, IGHG1
  Cytolysis of target cells by natural killer cells, eosinophils, neutrophils, monocytes, or macrophages following engagement of antibodies bound to the target cells by Fc receptors on the effector cells. (Gene Ontology, GO_0001788)
protein deglycation: FN3K, PARK7
stress-induced mitochondrial fusion: STOML2, THG1L
  Merging of two or more mitochondria within a cell to form a single compartment, as a result of a disturbance in cellular homeostasis. (Gene Ontology, GO_1990046)
ITP metabolic process: AK4
  The chemical reactions and pathways involving ITP, inosine triphosphate. (Gene Ontology, GO_0046041)
chondroblast differentiation: FGF2, FGF4, GDF5
  The process in which a mesenchymal cell, acquires specialized structural and/or functional features of a chondroblast. Differentiation includes the processes involved in commitment of a cell to a chondroblast fate. A chondroblast is a precursor cell to chondrocytes. (Gene Ontology, GO_0060591)
positive regulation of response to food: GHRL, GHSR, NPY
  Any process that activates, maintains, or increases the rate of a response to a food stimulus. (Gene Ontology, GO_0032097)
embryonic foregut morphogenesis: GATA4, SOX17
  The process in which the anatomical structures of the foregut are generated and organized, during the embryonic phase. (Gene Ontology, GO_0048617)
response to L-glutamate: FYN, TMBIM6
  Any process that results in a change in state or activity of a cell or an organism (in terms of movement, secretion, enzyme production, gene expression, etc.) as a result of an L-glutamate stimulus. (Gene Ontology, GO_1902065)
cortisol biosynthetic process: CACNA1H, CYP11B1, CYP11B2
  The chemical reactions and pathways resulting in the formation of cortisol, the steroid hormone 11-beta-17,21-trihydroxypregn-4-ene-3,20-dione. Cortisol is synthesized from cholesterol in the adrenal gland and controls carbohydrate, fat and protein metabolism and has anti-inflammatory properties. (Gene Ontology, GO_0034651)
meiotic strand invasion: PSMC3IP
negative regulation of synaptic transmission, glutamatergic: ATAD1, DRD2, DRD3, GRIK3, HCN1
  Any process that stops, prevents, or reduces the frequency, rate or extent of glutamatergic synaptic transmission, the process of communication from a neuron to another neuron across a synapse using the neurotransmitter glutamate. (Gene Ontology, GO_0051967)
male germ-line sex determination: SOX9
  The determination of sex and sexual phenotype in a male organism's germ line. (Gene Ontology, GO_0019100)
peripheral B cell tolerance induction: HLA-G
dGTP metabolic process: NUDT15, SAMHD1
  The chemical reactions and pathways involving dGTP, guanosine triphosphate. (Gene Ontology, GO_0046070)
negative regulation of triglyceride catabolic process: APOC3, GPLD1, PLIN5, SORL1
  Any process that decreases the frequency, rate, or extent of the chemical reactions and pathways resulting in the breakdown of triglyceride. (Gene Ontology, GO_0010897)
UMP biosynthetic process: CAD, UCK1, UCK2, UMPS
  The chemical reactions and pathways resulting in the formation of UMP, uridine monophosphate. (Gene Ontology, GO_0006222)
slit diaphragm assembly: NPHS1, PTPRO
  The aggregation, arrangement and bonding together of a set of components to form a slit diaphragm, specialized cell-cell junction found between the interdigitating foot processes of the glomerular epithelium (the podocytes) in the vertebrate kidney, which is adapted for facilitating glomerular filtration. (Gene Ontology, GO_0036060)
tRNA export from nucleus: NOL6, SSB, XPOT
  The directed movement of tRNA from the nucleus to the cytoplasm. (Gene Ontology, GO_0006409)
cleavage furrow ingression: ALKBH4
  Advancement of the cleavage furrow from the outside of the cell inward towards the center of the cell. The cleavage furrow acts as a 'purse string' which draws tight to separate daughter cells during cytokinesis and partition the cytoplasm between the two daughter cells. The furrow ingresses until a cytoplasmic bridge is formed. (Gene Ontology, GO_0036090)
negative regulation of fibroblast apoptotic process: GAS6, SFRP1
  Any process that stops, prevents or reduces the frequency, rate or extent of fibroblast apoptotic process. (Gene Ontology, GO_2000270)
positive regulation of vascular wound healing: FOXC2, SMOC2, XBP1
  Any process that increases the rate, frequency, or extent of blood vessel formation when new vessels emerge from the proliferation of pre-existing blood vessels and contribute to the series of events that restore integrity to damaged vasculature. (Gene Ontology, GO_0035470)
pyridine nucleoside catabolic process: MTAP, PNP
  The chemical reactions and pathways resulting in the breakdown of any pyridine nucleoside, a nucleoside in which a pyridine base covalently bonded to a sugar, usually ribose. (Gene Ontology, GO_0070638)
enamel mineralization: AMELX, AMELY, FAM20A, SLC24A4, STIM1, TBX1
  The process in which calcium salts, mainly carbonated hydroxyapatite, are deposited in tooth enamel. (Gene Ontology, GO_0070166)

Collection: GO Biological Process Annotations 2023
